rRNA (cytosine-C5-)-methyltransferase activity
Xenopus tropicalis, Gene Ontology annotations

Catalysis of the transfer of a methyl group from S-adenosyl-L-methionine to cytosine to form 5-methylcytosine in small subunit ribosomal RNA.

Identifier: GO:0009383
Parent terms: is a C-methyltransferase activity; is a rRNA (cytosine) methyltransferase activity
Aspect: molecular function
Evidence codes: IBA biological aspect of ancestor; IEA electronic annotation

Genes annotated directly (3):
- nop2 (NOP2 nucleolar protein): enables, IBA
- nsun5 (NOP2/Sun RNA methyltransferase 5): enables, IEA; IBA
- nsun6 (NOP2/Sun RNA methyltransferase 6): enables, IBA
